atrial heart septal defect 4
Rattus norvegicus, Rat Genome Database disease ontology annotations

An atrial heart septal defect type 4 that has material basis in mutation in the TBX20 gene.

Identifier: DOID:0110109
Synonyms: ASD4; atrial septal defect 4; TBX20-related condition; TBX20-RELATED DISORDER
Parent terms: is a atrial heart septal defect; is a genetic disease
Evidence codes: ISO sequence orthology

Genes annotated directly (1):
- Tbx20 (T-box transcription factor 20): ISO from CTD; ISO from OMIM; ISO from ClinVar PMID:17668378
